Gene set: Methotrimeprazine
Species: Homo sapiens
Database: Harmonizome dataset DrugBank Drug Targets
Link: http://www.drugbank.ca/drugs/DB01403
Set type: drug
Association: protein-drug associations by manual literature curation
Measurement: association by literature curation

Genes (20):
- DRD1 (dopamine receptor D1)
- DRD5 (dopamine receptor D5)
- CHRM1 (cholinergic receptor muscarinic 1)
- HRH1 (histamine receptor H1)
- CHRM3 (cholinergic receptor muscarinic 3)
- ADRA1B (adrenoceptor alpha 1B)
- DRD2 (dopamine receptor D2)
- CHRM4 (cholinergic receptor muscarinic 4)
- DRD3 (dopamine receptor D3)
- ADRA1A (adrenoceptor alpha 1A)
- HTR2C (5-hydroxytryptamine receptor 2C)
- DRD4 (dopamine receptor D4)
- ADRA2A (adrenoceptor alpha 2A)
- ADRA2C (adrenoceptor alpha 2C)
- ADRA1D (adrenoceptor alpha 1D)
- CHRM2 (cholinergic receptor muscarinic 2)
- HTR2A (5-hydroxytryptamine receptor 2A)
- CHRM5 (cholinergic receptor muscarinic 5)
- CYP2E1 (cytochrome P450 family 2 subfamily E member 1)
- ADRA2B (adrenoceptor alpha 2B)
